# hsa-miR-3607-3p

Organism: Homo sapiens
Source: Harmonizome dataset TargetScan Predicted Nonconserved microRNA Targets
Set type: microRNA
Association: target gene-microRNA associations predicted using nonconserved miRNA seed sequences
Measurement: association by computational motif search

Genes (442):
TSLIG2 UNC119B TYW5 SLC2A13 FJX1 DENND1B TUSC3 KANSL1L ARSK NBEAL1 TPO ECE2 KRTAP4-6 LSM8 PVR MANEA IGFBP7 CFAP57 ALG14 CHRNA6 PPHLN1 ZNF100 GPATCH2 JAK2 PARP1
ADAM9 PABIR2 GSDME ZNF678 MFSD2A TAF1 KRT10 LRP2BP LRRC10 BCAS1 TUT4 RAMAC DCDC2 POU1F1 CDC40 ABCC9 TMEM217 FMN1 SLCO3A1 PLPPR1 CCNE2 UNC93B1 IL11 GZF1 SCOC
ELP4 HOXA2 MOSPD1 QPCT IRX2 SLC19A2 HACE1 DCTN6 CYP4V2 PDS5A FAM204A CFAP300 SLF1 KLF8 CA5B ANO6 ALG1 CDH10 CEACAM5 POLH YEATS4 STT3A TNF HMGB2 PARVA
RSF1 TDRP SNX30 AICDA PPP4R3B MSTN CTNND1 VPS50 ASAH1 DYNAP EXOC6 VIM RHOJ UBE2H UTP11 LRCH2 CDC27 CFLAR SNX17 TMTC1 DIDO1 CDCA7L PCDH7 FBXO9 SLCO6A1
ANAPC13 HACL1 EFHC2 CENPK NUP54 PXYLP1 FOXJ2 KDM3A CXCL12 CUL7 FKBP4 USB1 PLA1A FMO2 PELI2 PRRG1 PRG4 CCP110 CCNG2 RANBP2 CDK9 EEPD1 MAGI3 CNMD TIGD7
USP32 ATP10D ABCB10 IGSF10 MRPL19 WDR86 PARD3B S1PR5 TBC1D9 FBXW11 OPRM1 ST6GALNAC1 FMNL3 MED14 ESYT2 CHMP4C GCOM1 HAUS1 ZPLD1 MAFB TMF1 ZNF468 USP51 FAM24B CPNE4
SMIM8 CD300LG ORMDL1 PAGE5 RAG2 TMEM181 IFT81 ZKSCAN8P1 CYP39A1 BRIP1 PAM ANKRD49 DCUN1D5 CISD1 PLGRKT CCT6B ZRANB2 IMMP2L RECQL SECISBP2L MCF2L2 FAM3C OSGEPL1 GHSR PRR34
PIP4K2A EGFR SPIN3 KCNMB1 TFCP2 CENPU VCPKMT MIMS1 UHMK1 CENPF VPS41 CLDN10 ZNF268 DRG2 RNF138 USP6 MRPS18C CYP4X1 PRAMEF19 CYP24A1 SCML1 SYNPO2 PTPRZ1 CD244 LOC391003
NCAM1 NOG EFCAB5 IL26 SCML2 MXRA5 UHRF2 ACTN2 PSMD14 ZNF654 ARRDC1-AS1 SLC6A20 SLC9D1 BAZ1A PPP1R1C SERPINI1 LRRC15 TFB1M IMP3 RNF41 PHTF2 FAM135B SLC25A53 CDHR1 CCNE1
DPPA3 CCDC39 UBQLN2 DDHD1 SCG3 AREG SLC47A1 COG3 DPY19L2 RIOK3 ARID1B SLC71A2 ICA1L NIPBL ITGAD ANKUB1 YIPF4 EXOC5 VEGFC AK7 GON4L ALG13 PMPCB KERA CDIP1
HEXIM2 CXCR2 PIGA DNAAF8 LCOR ZNF695 ENOX2 LSAMP CATSPERT FAM180A TLR10 ALG2 ADGRG7 CCL16 DHRS12 PEAK1 TMA16 CTDSPL2 DSC1 DIS3L CLDN12 BMI1 PIK3CA CHI3L1 ADRB2
ZDHHC17 TVP23C KLF12 NETO1 ERMP1 ITGA1 TKTL2 SFRP4 C5orf24 PEX13 ZNF273 RABL2A LGI2 ZNF267 EPM2A PTCD3 SLC25A31 RAB6C ZW10 DNAJB4 COMMD3-BMI1 CCDC28B ZC3HAV1 KRTAP4-3 AMDHD1
CECR2 TIMMDC1 MGLL IRF2BP2 ACAP2 DNAH14 RAB6D CHTF18 GSN CAPN14 SLC6A2 FGD4 VPS45 PRRC1 NTRK2 PTPN13 RAB3GAP2 CDK5RAP1 RTKN2 FAM171B TMPRSS11B FOXQ1 LPCAT2 ITGB1 VPS29
LIX1 KAT6A TVP23B ATP6V1G3 CFDP1 TMCC3 MOCOS RELB EPDR1 ADIPOQ DNAH5 CHODL ZNF286B DTX4 C18orf54 LRP12 NPAS3 LRP11 TMEM170A SMIM14 RFC5 ZNF845 JADE3 DMP1 SLC34A1
TRUB1 RPEL1 OSBPL8 SNRPB2 ZNF90 ANKRD22 LNX1 DNAAF6 FBXO30 PRR29 RARB FRAT1 CDC14B KCTD6 C9orf72 RUNDC3B RNF2 MSL3 GRM7 SLC15A4 CMYA5 EDNRB CHTOP SLCO4C1 EOGT
NLN LGR4 CMTM2 GABRG2 CCNC ADD3 SAR1B CFAP119 MACO1 PGBD2 ZMYM5 BMP2 TMEM192 TRAM1 TCF24 ITPRID1 AHCTF1 ARID2 DUOX1 PCDHA9 HORMAD1 COL10A1 MARCHF8 CCDC62 EMSY
GOLM2 SWAP70 CCM2L KCNS2 TIFA RABL2B SERP1 CARD14 ZNF264 PUM2 EN2 ZFR PROSER2 CKAP2L CISD2 HMMR ZC2HC1A TLL1 TMPRSS13 REST EPB41L5 ACTR10 ISOC1 ZNG1E ZNG1F
PYROXD1 TOR1B ZNF680 ABCB11 SLC35A5 SEH1L PHYKPL ZNG1C FBXL2 ADGRE2 SUV39H2 MRPL18 NKAPD1 TNKS GALNT12 ZNG1A EML5

Link: http://www.targetscan.org/cgi-bin/targetscan/vert_70/targetscan.cgi?mirg=hsa-miR-3607-3p
